adenohypophysis development
Danio rerio, Gene Ontology annotations

The progression of the adenohypophysis over time from its initial formation until its mature state. The adenohypophysis is the anterior part of the pituitary. It secretes a variety of hormones and its function is regulated by the hypothalamus.

Identifier: GO:0021984
Synonyms: adenophysis development; anterior pituitary development; anterior pituitary gland development
Parent terms: is a animal gross anatomical part developmental process; part of pituitary gland development
Child terms with annotated genes: adenohypophysis morphogenesis (1); corticotropin hormone secreting cell differentiation (1)
Aspect: biological process
Evidence codes: IDA direct assay; IGI genetic interaction; IMP mutant phenotype

Genes annotated directly (11):
- six1b (SIX homeobox 1b): acts upstream of or within, IGI with ZFIN:ZDB-GENO-980202-1557, ZFIN:ZDB-MRPHLNO-060606-5, ZFIN:ZDB-MRPHLNO-060606-6 PMID:16458879
- gli1 (GLI family zinc finger 1): acts upstream of or within, IMP PMID:12606279; IMP PMID:12620981
- fgf3 (fibroblast growth factor 3): acts upstream of or within, IMP PMID:18514643
- rax (retina and anterior neural fold homeobox): acts upstream of or within, IMP PMID:17373855
- prop1 (PROP paired-like homeobox 1): acts upstream of or within, IMP PMID:21362424
- smo (smoothened, frizzled class receptor): acts upstream of or within, IMP PMID:11566855; IMP PMID:12606279
- disp1 (dispatched RND transporter family member 1): acts upstream of or within, IMP PMID:12606279
- ascl1a (achaete-scute family bHLH transcription factor 1a): acts upstream of or within, IMP PMID:16481349 | involved in, IMP PMID:16481349
- dzip1 (DAZ interacting zinc finger protein 1): acts upstream of or within, IMP PMID:12606279
- pitx3 (paired-like homeodomain 3): acts upstream of or within, IMP PMID:15728669
- shha (sonic hedgehog signaling molecule a): acts upstream of or within, IDA PMID:12606279; IMP PMID:12606279; IMP PMID:12606280

Further genes annotated to more specific terms (1):
dmrta2
